hsa-miR-582-3p
Homo sapiens, Harmonizome dataset TargetScan Predicted Conserved microRNA Targets

Link: http://www.targetscan.org/cgi-bin/targetscan/vert_70/targetscan.cgi?mirg=hsa-miR-582-3p
Set type: microRNA
Association: target gene-microRNA associations predicted using conserved miRNA seed sequences
Measurement: association by computational motif search

Genes (186):
KCNT2, GCOM1, UVRAG, UCK2, PPP1R2, COPS5, POLR2M, ABHD5, TRPS1, SPIN3, FERMT2, TPM4, ZNF23, ZNF704, TFRC, MIMS1, CREB5, SEPTIN7, CREBBP, EIF2S1, FOXO3, LONRF1, FAM13A, FAM120A, OTULINL,
RBFOX1, PBRM1, DIXDC1, MPRIP, WAPL, ENOX1, NEK7, PTTG1IP, SLC39A6, FKTN, TAFA5, PRELID3B, FRMD4A, SERBP1, CLCN5, NR2F2, YIPF6, RNF11, TTC13, TSN, GAS1, SOX9, CTNNB1, RBM42, VTA1,
KLHL15, CSDE1, GJA1, CTNND2, ZNF362, GPRASP3, MED26, BMPR2, PPP2CA, ZNF654, TBR1, MRPS14, WBP2, YTHDF3, PCSK2, FGF7, BEST3, MGST3, YWHAQ, SH3BP4, PCYT1B, RAB14, ARHGEF7, MAP3K5, DCAF5,
ANKS1B, PAPOLG, KAT6A, PUM2, RSF1, RAD1, TNRC6A, NEFL, PLEKHM3, SYDE1, RAPH1, NHS, XPR1, EIF3J, PPP1CB, PDIA3, NLGN3, SMU1, ORMDL2, SCAMP1, CACNG2, IGFBP4, FOXN3, KCNMA1, RREB1,
YWHAZ, ZNF641, PPP1R9A, QKI, HOXD9, OLIG1, GLUL, RLIM, TBL1X, NAA15, ASCL1, UBE2G1, RNF138, CACNB4, PRTG, CYLD, FAM219B, SMAD2, GPR180, AP2M1, PLAU, ATXN10, CUL3, XDH, ARFIP2,
NSG1, AMMECR1L, ZBTB33, PRKD3, CASK, FAM222B, ZNF81, UNC13C, KMT2D, LENG9, CDS2, SPPL3, SUSD1, STX16, CDIN1, ADCY2, AIF1L, UHMK1, BRIP1, SPRYD4, THBS2, MCTP2, KCNC4, NOL4L, ACVR2B,
ELAVL3, TMOD1, ZBTB43, JDP2, IL17RA, ELAVL1, COX15, MAPT, TMEM33, SRSF2, GRIN1, TRIM66, PDYN, SLC2A1, BTRC, MTDH, BRD3, CTTNBP2NL, RORA, MAF, ARHGAP31, KLK10, FZD3, MEF2D, CTDSP2,
CDC42BPA, SLC31A1, GSE1, TAOK1, AAK1, SYNCRIP, KDM5A, ZNF618, RBMS1, RBMS3, GXYLT1
